Curated Gene Ontology annotations of one organism
Evidence codes: ISS sequence or structural similarity

extracellular region (cellular component, GO:0005576)
- ASIP (Agouti-signaling protein): located in, ISS

mitochondrial inner membrane (cellular component, GO:0005743)
- MT-CO2 (Cytochrome c oxidase subunit 2): located in, ISS

nuclear periphery (cellular component, GO:0034399)
- MSX1 (Homeobox protein MSX-1): is active in, ISS

nucleus (cellular component, GO:0005634)
- MSX1: located in, ISS

plasma membrane (cellular component, GO:0005886)
- MC1R (Melanocyte-stimulating hormone receptor): located in, ISS

respiratory chain complex IV (cellular component, GO:0045277)
- MT-CO2: part of, ISS

cytochrome-c oxidase activity (molecular function, GO:0004129)
- MT-CO2: enables, ISS; contributes to, ISS

receptor antagonist activity (molecular function, GO:0048019)
- ASIP: enables, ISS

transcription cis-regulatory region binding (molecular function, GO:0000976)
- MSX1: enables, ISS

type 1 melanocortin receptor binding (molecular function, GO:0070996)
- ASIP: enables, ISS

inner ear development (biological process, GO:0048839)
- MSX1: involved in, ISS

melanin biosynthetic process (biological process, GO:0042438)
- ASIP: involved in, ISS

negative regulation of adenylate cyclase-activating G protein-coupled receptor signaling pathway (biological process, GO:0106072)
- ASIP: involved in, ISS

negative regulation of gene expression (biological process, GO:0010629)
- MSX1: acts upstream of, ISS

negative regulation of odontoblast differentiation (biological process, GO:1901330)
- MSX1: involved in, ISS

nose development (biological process, GO:0043584)
- MSX1: involved in, ISS

positive regulation of cell cycle (biological process, GO:0045787)
- MSX1: involved in, ISS

positive regulation of odontogenesis (biological process, GO:0042482)
- MSX1: involved in, ISS

regulation of odontogenesis (biological process, GO:0042481)
- MSX1: involved in, ISS

roof of mouth development (biological process, GO:0060021)
- MSX1: involved in, ISS

Organism: Callimico goeldii
